Organism: Homo sapiens
Source: miEAA, GO Annotations mature

microRNAs (1):
hsa-miR-199a-5p

microRNA set: negative regulation of receptor internalization (GO:0002091)
